Transcription factor: Abl1 (Abl proto-oncogene 1, non-receptor tyrosine kinase)
Species: Mus musculus
Database: TFLink, small-scale evidence

Targets (2):
- Trp53 (transformation related protein 53): inferred by curator [TRRUST]; PMID 7651743, 29087512
- Trp73 (transformation related protein 73): inferred by curator [TRRUST]; PMID 11466610, 29087512
